microRNA set: AUAAUGA
Species: Rattus norvegicus
Database: miEAA, miRBase Seed family mature

microRNAs (1):
- rno-miR-6330
